Organism: Caenorhabditis elegans
Source: WormEnrichr
Each entry lists genes annotated to a Gene Ontology molecular function.

## potassium:chloride symporter activity (GO:0015379)
Genes: kcc-3, nkcc-1, F10E7.9, B0303.11, T04B8.5, kcc-1, kcc-2

## transcriptional activator activity, RNA polymerase II distal enhancer sequence-specific binding (GO:0001205)
Genes: tdp-1, ceh-34, ceh-88, ceh-33, ceh-32, unc-39

## prenyltransferase activity (GO:0004659)
Genes: fdps-1, Y48E1B.3, T01G1.4, ggtb-1, fntb-1, cox-10

## urea transmembrane transporter activity (GO:0015204)
Genes: aqp-8, aqp-7, aqp-1, aqp-3, aqp-2, aqp-12

## single-stranded DNA exodeoxyribonuclease activity (GO:0008297)
Genes: pole-1, gen-1, exo-1, crn-1, C27H6.9, xpg-1

## histone methyltransferase activity (H3-K79 specific) (GO:0031151)
Genes: dot-1.2, dot-1.3, dot-1.4, dot-1.5, D1053.2, dot-1.1

## ribosomal large subunit binding (GO:0043023)
Genes: mrrf-1, Y54E10A.11, mals-1, eif-6, znf-593

## ATP:ADP antiporter activity (GO:0005471)
Genes: R07E3.4, C47E12.2, F25B4.7, ant-1.1, ant-1.3, ant-1.2, ant-1.4

## 3'-5'-exodeoxyribonuclease activity (GO:0008296)
Genes: pole-1, exo-3, W02F12.4, gen-1, apn-1, pold-1, xpg-1

## 1-acylglycerol-3-phosphate O-acyltransferase activity (GO:0003841)
Genes: acl-11, acl-1, acl-12, acl-2, acl-13, acl-14

## core promoter binding (GO:0001047)
Genes: dro-1, lin-40, F10E7.11, K04C2.2, drap-1, T07F8.4, lin-54

## pseudouridine synthase activity (GO:0009982)
Genes: pus-1, Y48C3A.20, B0024.11, tag-124, K07E8.7, dkc-1, Y73B6BL.29

## microtubule plus-end binding (GO:0051010)
Genes: ebp-3, lis-1, ebp-2, ebp-1, zyg-9

## DNA clamp loader activity (GO:0003689)
Genes: rfc-3, rfc-4, dscc-1, rfc-2, F44B9.8, hpr-17

## RNA polymerase II activating transcription factor binding (GO:0001102)
Genes: lin-35, taf-12, ldb-1, taf-6.2, taf-6.1

## DNA replication origin binding (GO:0003688)
Genes: mcm-10, orc-1, evl-18, orc-2, orc-5, cdc-6, pola-1

## carnitine O-palmitoyltransferase activity (GO:0004095)
Genes: W03F9.4, cpt-6, cpt-5, cpt-4, cpt-3, cpt-2, cpt-1

## AU-rich element binding (GO:0017091)
Genes: cfim-1, exos-7, oma-1, exos-8, exos-9

## protein transmembrane transporter activity (GO:0008320)
Genes: F32B4.2, tomm-20, sec-61.B, sec-61.G, timm-23, sec-61.A

## oxidoreductase activity, acting on paired donors, with incorporation or reduction of molecular oxygen, NAD(P)H as one donor, and incorporation of one atom of oxygen (GO:0016709)
Genes: mtrr-1, kmo-2, emb-8, F35C8.5, kmo-1, fre-1, drd-1, F49E12.10

## phosphatidylinositol kinase activity (GO:0052742)
Genes: atl-1, piki-1, pifk-1A, age-1, ZC8.6, C56A3.8, pifk-1B, vps-34

## K63-linked polyubiquitin modification-dependent protein binding (GO:0070530)
Genes: otub-2, sqst-2, gldi-4, sqst-1, sqst-5, sqst-4, sqst-3

## O-methyltransferase activity (GO:0008171)
Genes: F45G2.9, H06I04.3, cmtr-2, cmtr-1, Y17G7B.18, henn-1

## ribonuclease P activity (GO:0004526)
Genes: H35B03.2, popl-4, popl-1, coa-6, popl-7

## oxidoreductase activity, acting on the CH-CH group of donors, NAD or NADP as acceptor (GO:0016628)
Genes: Y7A5A.1, mecr-2, dhcr-24, mecr-1, dpyd-1

## amino acid binding (GO:0016597)
Genes: sesn-1, gldc-1, aars-1, aars-2, glc-1

## sodium:inorganic phosphate symporter activity (GO:0015319)
Genes: pitr-3, pitr-4, pitr-5, pitr-6, pitr-1, pitr-2

## small GTPase binding (GO:0031267)
Genes: W05B10.4, soc-2, plc-1, rfip-1, lin-45, rilp-1

## peptidyl-proline dioxygenase activity (GO:0031543)
Genes: pdi-2, dpy-18, M04D5.1, pdi-1, C17G10.1, egl-9, phy-4, phy-2

## protein phosphatase inhibitor activity (GO:0004864)
Genes: ZK945.8, F55C10.5, ensa-1, rcan-1, C07H6.2, sut-6, szy-2

## tRNA methyltransferase activity (GO:0008175)
Genes: C35D10.12, C53A5.17, F40F9.10, alkb-8, C23G10.7, thum-3, R74.7

## growth factor receptor binding (GO:0070851)
Genes: pvf-1, lin-3, sem-5, let-756, egl-17

## nucleotide kinase activity (GO:0019201)
Genes: dlg-1, guk-1, F21D5.5, dtmk-1, rad-50, E02H1.6

## solute:proton symporter activity (GO:0015295)
Genes: hmit-1.1, hmit-1.2, T26C5.3, pept-3, pept-1, hmit-1.3, pept-2

## NADP binding (GO:0050661)
Genes: qdpr-1, nnt-1, C25G4.2, dhfr-1, F39B2.3

## tRNA (guanine) methyltransferase activity (GO:0016423)
Genes: C53A5.17, wdr-4, thum-3, metl-1, trm-1

## serine-type peptidase activity (GO:0008236)
Genes: egl-3, bli-5, bli-4, kpc-1, rom-4, aex-5, rom-3

## small protein activating enzyme activity (GO:0008641)
Genes: atg-7, aos-1, moc-3, uba-5, uba-2, uba-1, rfl-1, ula-1

## double-stranded DNA exodeoxyribonuclease activity (GO:0008309)
Genes: exo-3, gen-1, exo-1, apn-1, crn-1, xpg-1

## peptide N-acetyltransferase activity (GO:0034212)
Genes: natc-2, cbp-1, natb-1, natc-1, hpo-29, F30F8.10, daf-31, cra-1


Collection: GO Molecular Function 2018
